EBF1 (mouse)
Mus musculus, Enrichr library TRANSFAC and JASPAR PWMs

Set type: genes with a predicted binding motif of a transcription factor near the promoter
Resource: http://jaspar.genereg.net/html/DOWNLOAD/

Genes (22):
- Snord116l2 (small nucleolar RNA, C/D box 116-like 2)
- Tars3 (threonyl-tRNA synthetase 3)
- Ccl28 (C-C motif chemokine ligand 28)
- Drg1 (developmentally regulated GTP binding protein 1)
- Vamp7 (vesicle-associated membrane protein 7)
- Chdh (choline dehydrogenase)
- Ankmy2 (ankyrin repeat and MYND domain containing 2)
- Plac9 (placenta specific 9)
- Galnt16 (polypeptide N-acetylgalactosaminyltransferase 16)
- Slc2a3 (solute carrier family 2 (facilitated glucose transporter), member 3)
- Prrt3 (proline-rich transmembrane protein 3)
- Rem2 (rad and gem related GTP binding protein 2)
- Snord116l1 (small nucleolar RNA, C/D box 116-like 1)
- Rn4.5s (4.5S RNA)
- Fgf9 (fibroblast growth factor 9)
- Or5m13b (olfactory receptor family 5 subfamily M member 13B)
- Mucl2 (mucin-like 2)
- Snord116 (small nucleolar RNA, C/D box 116 cluster)
- Prss35 (serine protease 35)
- Atp6v0a2 (ATPase, H+ transporting, lysosomal V0 subunit A2)
- Rpl28 (ribosomal protein L28)
- 4930526I15Rik (RIKEN cDNA 4930526I15 gene)
